Organism: Homo sapiens
Source: Enrichr library Rummagene signatures
Set type: gene sets mined from supplementary tables of open-access papers
Resource: https://rummagene.com/

Labelled down (570):
AADAT, ACAT2, ACLY, ACTL6B, ACVR2A, ADAMTS3, ADAMTSL1, ADGRG2, ADNP, ADRA2A, AGO4, AKR1C1, AKR1C2, AKR1C3, AKR1C4, AMER1, ANKMY2, ANKRD50, AP3M1, APAF1, APEX1, ARG2, ARHGAP11A, ARL10, ARL4D,
ARL9, ARPC5, ASXL3, ATAT1, ATF7IP, AZIN1, B3GALNT1, B3GNT5, B4GALT5, BACH2, BCL7A, BRME1, BUB1, BZW2, CADM1, CAND1, CASP3, CAVIN4, CBLB, CBX3, CCDC112, CCDC184, CCDC71L, CCDC90B, CCNB1,
CCNB2, CCNG2, CCNI, CCNJ, CCT6A, CDC20B, CDC42, CDC42EP3, CDCA7, CDH2, CDKAL1, CENPF, CENPH, CENPU, CENPV, CEP170, CGGBP1, CHML, CHODL, CHRM5, CHRNB4, CIB2, CLASP1, CNOT6, COA7,
COMMD2, COTL1, CRACD, CRMP1, CSE1L, CSRNP2, CTPS1, CTTNBP2NL, CX3CR1, CXADR, CXCR4, DAAM1, DAB1, DACT1, DBN1, DCC, DCX, DDX19B, DDX5, DDX6, DEK, DHX57, DHX9, DLGAP5, DLX1,
DLX2, DLX5, DNAJC9, DOK4, DPYSL2, DPYSL3, DPYSL5, DRAXIN, DSCC1, DTD1, DTL, DTX4, DYNC1I2, DYRK2, EFNB3, EIF3L, EIF4A1, EIF4G2, EML1, EOMES, EPC1, EPC2, EPCAM, EPHA3, EPHB1,
EPHB2, EVC, EXO5, EZH2, FAM110A, FAM117B, FAM76B, FAT4, FBXO30, FBXO5, FEM1B, FGFBP3, FNBP1L, FOXG1, FRMD3, FSD1L, FUBP1, FZD7, GART, GAS2L3, GDAP1L1, GFPT1, GINS1, GLRA2, GMEB1,
GNAI3, GNE, GNG2, GPC2, GPR139, GPR85, GPRIN1, GPRIN2, GRIP1, GRPEL2, HAUS1, HCN3, HDAC2, HMGB3, HMGCR, HMGCS1, HNRNPA0, HNRNPA1, HNRNPA1L2, HNRNPA1L3, HNRNPA3, HNRNPAB, HNRNPH1, HSDL1, HSF2,
IDH1, IGFBPL1, IGSF3, IGSF9, IL17RD, ILF2, INA, INSM1, INTS7, IP6K2, IRGQ, ISLR2, IVNS1ABP, JPT1, JUP, KCNRG, KCTD7, KDM1A, KDM2B, KDM4A, KDM5B, KHDRBS1, KIAA0319, KIAA0408, KIAA1549,
KIDINS220, KIF11, KIF15, KLF11, KLF12, KLF7, KLF8, KLHDC8A, KLHL25, KLHL35, KLHL7, KLHL9, KRT19, LBR, LDAF1, LEMD1, LHX6, LIN7C, LIPG, LMNB1, LPCAT1, LRCH2, LRRC3, LRRC55, LRRN3,
LSM11, MACO1, MACROH2A2, MAPK6, MAPK8, MAPRE1, MAPT, MARCHF1, MARCKSL1, MATCAP2, MB21D2, MBTD1, MCM2, MCM4, MCM6, MCM7, MCMBP, MCU, MCUB, MELK, MEX3A, MEX3B, MEX3C, MFAP3, MKI67,
MLLT11, MLLT3, MMP24, MPP3, MPZL1, MSTN, MTCL3, MTSS1, MUC3A, MUC3B, MYBL2, MYCL, MYCLP1, MYCN, N4BP2, NARS2, NCAM1, NCAPG, NCAPH, NCOA5, NDC1, NDC80, NECTIN3, NEDD4L, NELL1,
NEO1, NETO2, NEUROD1, NEUROG2, NEXMIF, NFE2L3, NFIB, NFIL3, NFYA, NGFR, NHLH1, NIPSNAP3A, NIPSNAP3B, NKAIN1, NKIRAS2, NLN, NNAT, NOL11, NONO, NPR3, NPY1R, NRAS, NREP, NRP1, NRP2,
NSG1, NTF3, NTSR1, NUDT10, NUDT11, NUP107, NUP160, NUP205, NUP88, NUP93, OBI1, OCIAD2, ODC1, PABPC1, PABPC3, PAFAH1B3, PAK2, PAK5, PANK3, PANX1, PAPOLG, PARP6, PBK, PBRM1, PBX1,
PCDHA1, PCDHA10, PCDHA11, PCDHA13, PCDHA2, PCDHA3, PCDHA4, PCDHA5, PCDHA6, PCDHA7, PCDHA8, PCDHA9, PCDHAC1, PCDHB10, PCDHB2, PCDHB9, PDE7A, PDIK1L, PDZRN3, PDZRN4, PGBD1, PGBD2, PGD, PHF21B, PHF6,
PJA1, PKIA, PLAAT5, PLK4, PLS3, PLXNC1, PNPLA3, POLR2B, PPBP, PPIP5K2, PPM1D, PPM1G, PPP1R14C, PPP2R3A, PPP2R5E, PPP4R1, PRC1, PREP, PRIM1, PRKX, PRKY, PROKR2, PRR19, PRSS12, PRUNE1,
PTPRO, PTX3, PWP1, PYGO1, RAC3, RACGAP1, RAE1, RALGPS1, RBFOX2, RBM12, RBM3, RBMX, RCBTB2, REEP1, RFC3, RFLNB, RFX7, RHNO1, RHOV, RMI1, RNASEH2A, RND3, RNF145, RNF182, RNF19B,
RNF2, RNGTT, ROBO1, RPL22, RPS23, RRM1, RRM2, RRN3, RRN3P2, RUFY3, RUNX1T1, RUSC1, SATB2, SBK1, SCGN, SCN9A, SCRT2, SCYL2, SDC1, SEMA3C, SEMA4G, SEPTIN3, SESTD1, SETBP1, SEZ6,
SF3B3, SFPQ, SH3GLB1, SIAH1, SIRT1, SKA3, SKP2, SLA, SLC18A3, SLC39A6, SLC44A5, SLCO5A1, SMAD4, SMARCAD1, SMARCB1, SMC3, SMC4, SMTNL2, SNX7, SOWAHC, SOX11, SOX4, SP4, SP8, SP9,
SPAST, SPC25, SPIN1, SPINT1, SPSB4, SQLE, SRD5A1, SRGAP1, SRPK1, SS18L1, SSRP1, SSTR2, ST18, ST6GAL2, ST7, ST8SIA2, STAG1, STK32B, STMN1, STMN2, STX7, SUPT16H, SVBP, SYT4, SYT6,
TAF2, TBC1D30, TCF19, TCF4, TCP1, TDG, TEX10, TFAM, TGFBR1, TMEM131L, TMEM150C, TMEM169, TMEM35A, TMPO, TMSB15A, TMTC4, TNKS, TNPO3, TOP2A, TOP2B, TOX3, TPX2, TRAFD1, TRIM13, TRIM24,
TRIM67, TRIP13, TRO, TRPC7, TSPAN18, TSPAN2, TTC13, TTC27, TTC28, TTK, TUBA1A, TUBA1C, TUBB, TUBB3, TUSC3, UBFD1, UBTD2, UBXN2B, ULBP1, ULBP2, ULBP3, USP3, VASH1, VASH2, VCAN,
WDCP, WDR76, WFDC2, WNK3, XPR1, XRCC5, XRN2, YBX1, YWHAQ, ZBTB12, ZBTB18, ZBTB34, ZBTB5, ZBTB6, ZBTB8A, ZC2HC1A, ZEB2, ZFP14, ZFPM2, ZFTA, ZKSCAN2, ZNF124, ZNF136, ZNF239, ZNF286A,
ZNF286B, ZNF292, ZNF436, ZNF445, ZNF486, ZNF506, ZNF512, ZNF670, ZNF679, ZNF697, ZNF704, ZNF711, ZNF722, ZNF735, ZNF821, ZNF880, ZNRF1, ZSCAN2, ZSWIM5, ZWILCH

Gene set: PMC9675452-jciinsight-7-162101-s237.xlsx-DEGs-Hs Hipp Term-v-Pre Down
Study: PMC9675452
